microRNA set: PCCA
Species: Homo sapiens
Database: miEAA, NPInter mature

microRNAs (32):
- hsa-miR-105-3p
- hsa-miR-125a-3p
- hsa-miR-1269a
- hsa-miR-146b-3p
- hsa-miR-150-3p
- hsa-miR-154-3p
- hsa-miR-155-3p
- hsa-miR-15b-3p
- hsa-miR-203a-3p
- hsa-miR-2116-3p
- hsa-miR-3146
- hsa-miR-369-3p
- hsa-miR-374a-3p
- hsa-miR-374b-3p
- hsa-miR-376a-3p
- hsa-miR-376b-3p
- hsa-miR-379-3p
- hsa-miR-411-3p
- hsa-miR-4252
- hsa-miR-4329
- hsa-miR-450b-3p
- hsa-miR-454-3p
- hsa-miR-455-3p
- hsa-miR-487a-3p
- hsa-miR-532-3p
- hsa-miR-548u
- hsa-miR-551b-3p
- hsa-miR-617
- hsa-miR-651-5p
- hsa-miR-711
- hsa-miR-769-3p
- hsa-miR-889-3p
